# GO0002250 adaptive immune response

Organism: Homo sapiens
Source: miEAA, miRWalk GO mature

microRNAs (26):
- hsa-let-7b-5p
- hsa-miR-1-3p
- hsa-miR-100-5p
- hsa-miR-10b-5p
- hsa-miR-124-3p
- hsa-miR-145-5p
- hsa-miR-148b-3p
- hsa-miR-15a-5p
- hsa-miR-15b-5p
- hsa-miR-16-5p
- hsa-miR-26a-5p
- hsa-miR-26b-5p
- hsa-miR-29b-3p
- hsa-miR-30a-5p
- hsa-miR-331-3p
- hsa-miR-33a-5p
- hsa-miR-340-5p
- hsa-miR-346
- hsa-miR-34a-5p
- hsa-miR-34b-3p
- hsa-miR-34c-5p
- hsa-miR-375-3p
- hsa-miR-409-3p
- hsa-miR-615-3p
- hsa-miR-98-5p
- hsa-miR-99b-3p
